U6 snRNA (adenine(43)-N6)-methyltransferase activity
Schizosaccharomyces pombe, Gene Ontology annotations

Catalysis of the reaction: adenosine in U6 snRNA + S-adenosyl-L-methionine = H+ + N(6)-methyladenosine in U6 snRNA + S-adenosyl-L-homocysteine.

Identifier: GO:0120048
Synonyms: U6 snRNA m(6)A methyltransferase activity
Parent terms: is a snRNA methyltransferase activity
Aspect: molecular function
Evidence codes: IBA biological aspect of ancestor; IEA electronic annotation; IMP mutant phenotype

Genes annotated directly (1):
- mtl16 (methyltransferase Mtl16): enables, IMP PMID:28525753; IEA; IBA
